INTS4P2 (Homo sapiens): relations recorded in curated interaction databases

INTS4P2 interacts with ASPM (BioGRID) [PMID 26186194, 28514442, 33961781]; BIRC6 (BioGRID) [PMID 26186194, 28514442, 33961781]; CKAP4 (BioGRID) [PMID 26186194, 28514442]; GFAP (BioGRID) [PMID 28514442]; INTS4 (BioGRID) [PMID 26186194, 28514442]; MRS2 (BioGRID) [PMID 26186194, 28514442, 33961781]; MYO18A (BioGRID) [PMID 33961781]; MYO5A (BioGRID) [PMID 33961781]; NAT14 (BioGRID) [PMID 26186194, 33961781]; SPECC1L (BioGRID) [PMID 33961781]; TMOD1 (BioGRID) [PMID 33961781]; TOLLIP (BioGRID) [PMID 22939629].